Idiopathic dilatation of the pulmonary artery
Homo sapiens, Enrichr library Rare Diseases AutoRIF Gene Lists

Set type: genes associated with a disease
Resource: https://amp.pharm.mssm.edu/geneshot/

Genes (13):
- ATL3 (atlastin GTPase 3)
- CAD (carbamoyl-phosphate synthetase 2, aspartate transcarbamylase, and dihydroorotase)
- CD4 (CD4 molecule)
- CHIA (chitinase acidic)
- IL6 (interleukin 6)
- KARS1 (lysyl-tRNA synthetase 1)
- MAL (mal, T cell differentiation protein (MAL blood group))
- NOS3 (nitric oxide synthase 3)
- PAH (phenylalanine hydroxylase)
- RTN4 (reticulon 4)
- SRI (sorcin)
- STAT5A (signal transducer and activator of transcription 5A)
- STAT5B (signal transducer and activator of transcription 5B)
